HSPB9 (Homo sapiens): relations recorded in curated interaction databases

HSPB9 interacts with CTCF (IntAct) [PMID 15503857]; CYFIP2 (IntAct/BioGRID) [PMID 26186194, 28514442, 33961781]; DYNLT1 (IntAct/HPRD) [PMID 5503857, 15503857]; FBXW5 (IntAct/BioGRID) [PMID 26186194, 28514442, 33961781]; ISCA1 (IntAct/BioGRID) [PMID 26186194, 28514442, 33961781]; ITFG2 (IntAct/BioGRID) [PMID 26186194, 28514442, 33961781]; KPTN (IntAct/BioGRID) [PMID 26186194, 28514442]; NCKAP1 (IntAct/BioGRID) [PMID 26186194, 28514442, 33961781]; NUDT5 (IntAct) [PMID 15503857]; OXLD1 (BioGRID) [PMID 33961781]; PARS2 (IntAct/BioGRID) [PMID 26186194, 28514442, 33961781]; RAP1GDS1 (IntAct/BioGRID) [PMID 26186194, 28514442, 33961781]; USP12 (IntAct/BioGRID) [PMID 28514442, 33961781]; ZNF507 (IntAct/BioGRID) [PMID 26186194, 28514442, 33961781].